Structure: brainstem white matter
Species: Mus musculus
Database: Alliance of Genome Resources curated wild-type expression
Identifier: EMAPA:35189
Parent terms: is a brain white matter; part of brainstem
Child terms with annotated genes: posterior commissure (11)
Aspect: anatomical structure

Genes expressed here (2):
- Mbp (myelin basic protein): (TS28, immunohistochemistry) PMID:18490449
- Opalin (oligodendrocytic myelin paranodal and inner loop protein): (TS28, immunohistochemistry) PMID:18490449

Further genes annotated to more specific terms (11):
Cdh2, Zbtb16, Reln, Postn, Ebf2, Msx1, Flt3, Epha4, Ebf3, Ebf1, Uchl1
